Gene set: 15902281-TableS1a
Species: Homo sapiens
Database: Harmonizome dataset GeneSigDB Published Gene Signatures
Study: PMID:15902281
Link: http://genesigdb.org/genesigdb/signaturedetail.jsp?signatureId=15902281-TableS1a
Set type: PubMedID
Association: gene-PubMedID associations by PubMedID of publication reporting gene signature
Measurement: association by data aggregation

Genes (459):
ADAM18, ADAM2, ADAM28, ADAM3A, ADAM7, ADAM9, ADAMDEC1, ADCY8, ADGRA2, ADGRB1, ADRA1A, ADRB3, AGO2, AGPAT5, ANGPT1, ANGPT2, ANK1, ANKRD46, ANXA13, AP3M2, ARC, ARFGEF1, ARHGEF10, ARMC1, ASAH1,
ASAP1, ASH2L, ASPH, ATAD2, ATP6V1B2, ATP6V1C1, ATP6V1H, AZIN1, BAALC, BAG4, BIN3, BLK, BMP1, BNIP3L, BOP1, BPNT2, BRF2, C8orf17, C8orf44, CA1, CA2, CA3, CA8, CALB1, CCDC25,
CCN3, CCN4, CCNE2, CDH17, CEBPD, CHCHD7, CHD7, CHMP7, CHRAC1, CHRNA2, CHRNA6, CHRNB3, CLN8, CLU, CLXN, CNGB3, CNOT7, COL14A1, COL22A1, COLEC10, COPS5, COX6C, CPA6, CPN2, CPNE3,
CPSF1, CRH, CSGALNACT1, CSMD1, CSPP1, CTHRC1, CTSB, CYC1, CYP11B2, CYP7A1, CYP7B1, CYRIB, DCAF13, DCSTAMP, DCTN6, DDHD2, DECR1, DEFA3, DEFA4, DEFA5, DEFA6, DEFB1, DEFB4B, DENND3, DEPTOR,
DERL1, DGAT1, DKK4, DLC1, DLGAP2, DMTN, DNAAF11, DOCK5, DOK2, DPY19L4, DPYS, DPYSL2, DSCC1, DUSP26, DUSP4, E2F5, EBAG9, EBF2, EEF1D, EFR3A, EGR3, EIF3E, EIF3H, EIF4EBP1, ELOC,
ELP3, EMC2, ENPP2, ENTPD4, ENY2, EPHX2, EPPK1, ERLIN2, ESPL1, ESRP1, EXOSC4, EXT1, EXTL3, EYA1, FABP4, FABP5, FABP5P11, FAM110B, FBXL6, FBXO16, FBXO25, FBXO32, FDFT1, FGF17, FGF20,
FGFR1, FGL1, FHIP2B, FNTA, FOXH1, FZD3, FZD6, GATA4, GDAP1, GEM, GFRA2, GFUS, GGH, GINS4, GLI4, GML, GNRH1, GOLGA7, GPAA1, GPR20, GPT, GRHL2, GRINA, GSDMD, GSR,
GTF2E2, HAS2, HEY1, HGH1, HGS, HGSNAT, HHLA1, HMBOX1, HNF4G, HOOK3, HR, HSF1, IDO1, IKBKB, IL7, IMPA1, INTS8, INTS9, JRK, KAT6A, KBTBD11, KCNB2, KCNK9, KCNQ3, KCNS2,
KCNV1, KCTD9, KHDRBS3, KIF13B, KLF10, LACTB2, LAPTM4B, LEPROTL1, LGI3, LINC00588, LOXL2, LPL, LRP12, LRRC14, LSM1, LY6D, LY6E, LY6H, LY96, LYN, LYPLA1, LZTS1, MAF1, MAK16, MATN2,
MCM4, MCPH1, MIR939, MMP16, MOS, MRPL13, MRPL15, MRPS28, MSC, MSR1, MSRA, MTBP, MTERF3, MTFR1, MTMR7, MTMR9, MTSS1, MTUS1, MYBL1, MYC, MYOM2, NACA4P, NAT1, NAT2, NBN,
NCALD, NCOA2, NDRG1, NDUFB9, NEFL, NEFM, NIPAL2, NKX3-1, NRG1, NSD3, NSMAF, NTAQ1, NUDT18, ODF1, OPLAH, OPRK1, OSGIN2, OXR1, PABPC1, PBK, PCM1, PDE7A, PDGFRL, PDLIM2, PDP1,
PENK, PEX2, PHF20L1, PHYHIP, PI15, PINX1, PIWIL2, PKIA, PLAG1, PLAT, PLEC, PLEKHA2, PLEKHF2, PLPBP, PMP2, PNMA2, PNOC, POFUT3, POLB, POLR2K, POLR3D, POP1, PPP1R16A, PPP2CB, PPP2R2A,
PPP3CC, PRDM14, PREX2, PRKDC, PSCA, PSD3, PTDSS1, PTK2, PTK2B, PTTG3P, PUF60, PURG, PVT1, PYCR3, R3HDM2, RAB11FIP1, RAB2A, RAD21, RAD54B, RALYL, RB1CC1, RBM12B-AS1, RBPMS, RECQL4, REEP4,
RGS20, RHOBTB2, RHPN1, RHPN1-AS1, RIDA, RIMS2, RIPK2, RMDN1, RNF122, RNF139, RNF170, RNF19A, RP1, RPL30, RPL7, RPL8, RPS20, RRM2B, RRS1, RUNX1T1, SARAF, SBSPON, SCARA3, SCRIB, SCRT1,
SDC2, SDCBP, SFRP1, SFTPC, SGK3, SH2D4A, SHARPIN, SLA, SLC18A1, SLC20A2, SLC25A32, SLC25A37, SLC26A7, SLC39A14, SLC39A4, SLC52A2, SLC7A2, SLCO5A1, SLURP1, SNAI2, SNORD54, SNTB1, SNTG1, SNX16, SORBS3,
SOX17, SPAG1, SPAG11B, SPIDR, SQLE, ST18, ST3GAL1, STAR, STAU2, STC1, STK3, STMN2, STMN4, SULF1, SYBU, TACC1, TAF2, TBC1D31, TCIM, TERF1, TEX15, TG, TGS1, THAP1, THEM6,
TIGD5, TMEM70, TNFRSF10B, TNFRSF10C, TNFRSF10D, TNFRSF11B, TNKS, TOP1MT, TOX, TP53INP1, TPD52, TRAM1, TRAPPC9, TRHR, TRIB1, TRIM35, TRPA1, TRPS1, TSPYL5, TTI2, TTPA, TUSC3, TYW2, UBE2V2, UBE2W,
UBR5, UBXN2B, UBXN8, UNC5D, UQCRB, VCPIP1, VDAC3, VPS13B, VPS28, WASHC5, WRN, WWP1, XPO7, YTHDF3, YWHAZ, ZBTB10, ZC2HC1A, ZC3H3, ZDHHC2, ZFAND1, ZFHX4, ZFPM2, ZFTRAF1, ZHX1, ZHX2,
ZMAT4, ZNF16, ZNF250, ZNF34, ZNF395, ZNF623, ZNF696, ZNF7, ZNF706
